neurodevelopmental disorder with cardiomyopathy, spasticity, and brain abnormalities
Drosophila melanogaster, Alliance of Genome Resources disease annotations

An mitochondrial metabolism disease characterized by global neurodevelopmental delay, severely impaired intellectual development, poor overall growth, spasticity of the lower limbs resulting in gait difficulties, and progressive hypertrophic cardiomyopathy or cardiac developmental anomalies that has material basis in homozygous or compound heterozygous mutation in the SHMT2 gene on chromosome 12q13.3.

Identifier: DOID:0070543
Synonyms: NEDCASB; SHMT2-RELATED CONDITION
Parent terms: is a cardiomyopathy; is a autosomal recessive disease; is a mitochondrial metabolism disease; is a Neurodevelopmental Disorders; is a Muscle Spasticity; is a amino acid metabolic disorder
Evidence codes: IEA electronic annotation

Associated genes (1):
- Shmt (Serine hydroxymethyl transferase): implicated via orthology, IEA based on SHMT2 (Hsa)
